Phenotype: Impaired thrombin-induced platelet aggregation
Species: Homo sapiens
Database: Human Phenotype Ontology gene annotations
Description: Abnormal response to thrombin or thrombin mimetics as manifested by reduced or lacking aggregation of platelets upon addition of thrombin (or thrombin mimetics).
Identifier: HP:0011872
Parent terms: is a Impaired platelet aggregation

Genes with this phenotype in their diseases (3):
- ITGB3 (integrin subunit beta 3): Glanzmann thrombasthenia (ORPHA:849)
- NBEAL2 (neurobeachin like 2): gray platelet syndrome (OMIM:139090)
- ITGA2B (integrin subunit alpha 2b): Glanzmann thrombasthenia (ORPHA:849)
